nuclear type mitochondrial complex I deficiency 3
Rattus norvegicus, Rat Genome Database disease ontology annotations

A nuclear type mitochondrial complex I deficiency that has material basis in homozygous or compound heterozygous mutation in the NDUFS7 gene on chromosome 19p13.3.

Identifier: DOID:0112093
Synonyms: MC1DN3; NDUFS7-RELATED CONDITION
Parent terms: is a autosomal recessive disease; is a nuclear type mitochondrial complex I deficiency
Evidence codes: ISO sequence orthology

Genes annotated directly (1):
- Ndufs7 (NADH:ubiquinone oxidoreductase core subunit S7): ISO from OMIM; ISO from ClinVar PMID:10330338
